Gene list: Sinus Tachycardia
Species: Homo sapiens
Database: Enrichr library DisGeNET
Set type: genes associated with a disease
Resource: https://www.disgenet.org

Genes (16):
- SDHB (succinate dehydrogenase complex iron sulfur subunit B)
- BANF1 (barrier to autointegration nuclear assembly factor 1)
- GCG (glucagon)
- SDHC (succinate dehydrogenase complex subunit C)
- TMEM127 (transmembrane protein 127)
- SDHD (succinate dehydrogenase complex subunit D)
- SDHAF2 (succinate dehydrogenase complex assembly factor 2)
- PEX5 (peroxisomal biogenesis factor 5)
- CYP1A1 (cytochrome P450 family 1 subfamily A member 1)
- KIF1B (kinesin family member 1B)
- MAX (MYC associated transcriptional regulator X)
- RET (ret proto-oncogene)
- VHL (von Hippel-Lindau tumor suppressor)
- FH (fumarate hydratase)
- MDH2 (malate dehydrogenase 2)
- SDHA (succinate dehydrogenase complex flavoprotein subunit A)
